Set: Decreased Susceptibility To Parasitic Infection Induced Morbidity/Mortality MP:0010751
Species: Mus musculus
Database: Enrichr library MGI Mammalian Phenotype Level 4 2024
Set type: genes associated with a phenotype
Resource: http://www.informatics.jax.org/

Genes (13):
- Ank1 (ankyrin 1, erythroid)
- Bpgm (2,3-bisphosphoglycerate mutase)
- Icam1 (intercellular adhesion molecule 1)
- Ifng (interferon gamma)
- Il13 (interleukin 13)
- Il6ra (interleukin 6 receptor, alpha)
- Jak3 (Janus kinase 3)
- Mrc1 (mannose receptor, C type 1)
- Nkg7 (natural killer cell group 7 sequence)
- Pklr (pyruvate kinase liver and red blood cell)
- Rnf123 (ring finger protein 123)
- Trim25 (tripartite motif-containing 25)
- Usp15 (ubiquitin specific peptidase 15)
